Gene-disease associations from all sources, text mining included, DisGeNET
Organism: Homo sapiens

Apocrine adenoma: WNT10A, BRAF, KRAS, PIK3CA
Apocrine breast carcinoma: GGT1
Apocrine cystadenoma: WNT10A
Apocrine intraductal carcinoma: EGFR
Apolipoprotein A-I deficiency: ABCA1, APOA1
Apolipoprotein B Assay: APOB
Apolipoprotein C-II Deficiency (disorder): APOC2, LPL, APOC4-APOC2
Apolipoprotein C-III Deficiency: APOC3
Apolipoproteins E measurement (procedure): APOE
Appendiceal Neoplasms: SATB2, CDX2, TWIST1, KRT20, C17orf97
Appendiceal stump: NHS
Appendicolith: CRP
Appetite Disorders: UTS2, NPY
Apraxia of eyelid: MAPT, PLA2G6, SYNJ1, ATP13A2, PANK2
Apraxia, Articulatory: BCL11A, FOXP2
Apraxia, Facial-Oral: BCL11A, FOXP2
Apraxia, Gestural: BCL11A, FOXP2
Apraxia, Ideomotor: PHLDA2, ARX
Apraxia, Motor: BCL11A, FOXP2
Apraxia, Oral: FOXP2, BCL11A
Apraxia, Verbal: FOXP2, BCL11A, SLC6A8, CNTNAP2
Aprosencephaly: THAS, TRIM36
Aprosodia: GRIN2A, TTPA, MFSD2A
Apudoma: PPY
Aquagenic pruritus: CD63
Arachidonic acid measurement: MYRF, TMEM258, FADS1, FADS2
Arachnoid web: CSF2, LAMC2
Arachnoiditis: COX2
Arachnophobia: BAAT, ELK3, EBPL
Arakawa syndrome 2: MTR, MTHFR
Arcus senilis, bilateral: APOA1
Areas of hypopigmentation and hyperpigmentation that do not follow Blaschko lines: PCNT
Areflexia of upper limbs: PEX6, DKK1
Arenaviridae Infections: TFRC
Arginine:Glycine Amidinotransferase Deficiency: GATM, SLC6A8
Argininosuccinic Acid Synthetase Deficiency Disease, Partial: ASS1
Argininosuccinic Acid Synthetase Deficiency, Complete: ASS1
Argininuria: SLC3A1, SLC7A7, SLC7A9
Arhinia, choanal atresia, and microphthalmia: SMCHD1, FSHMD1A, DUX4
Arm span: DSCAM, AUTS2
